microRNA set: Kcnk6
Species: Mus musculus
Database: miEAA, miRTarBase mature

microRNAs (41):
- mmu-miR-324-5p
- mmu-miR-137-3p
- mmu-miR-804
- mmu-miR-466b-3p
- mmu-miR-149-5p
- mmu-miR-376c-3p
- mmu-miR-361-5p
- mmu-miR-590-5p
- mmu-miR-532-3p
- mmu-miR-431-5p
- mmu-miR-665-3p
- mmu-miR-21a-5p
- mmu-miR-3074-1-3p
- mmu-miR-669e-5p
- mmu-miR-1928
- mmu-miR-298-5p
- mmu-miR-709
- mmu-miR-150-5p
- mmu-miR-1894-5p
- mmu-miR-10b-5p
- mmu-miR-412-3p
- mmu-miR-339-5p
- mmu-miR-706
- mmu-miR-1195
- mmu-miR-5127
- mmu-miR-362-5p
- mmu-miR-338-3p
- mmu-miR-1199-5p
- mmu-miR-1983
- mmu-miR-466p-3p
- mmu-miR-466c-3p
- mmu-miR-331-5p
- mmu-miR-222-3p
- mmu-miR-5135
- mmu-miR-760-5p
- mmu-miR-126a-5p
- mmu-miR-455-3p
- mmu-miR-3089-5p
- mmu-miR-24-3p
- mmu-miR-221-3p
- mmu-miR-10a-5p
